Organism: Mus musculus (genes given as human orthologs)
Source: Harmonizome dataset MPO Gene-Phenotype Associations
Set type: phenotype
Association: gene-phenotype associations from phenotyping studies of knockout mice
Measurement: association by various assays depending on phenotype

Genes (12):
- BMAL1 (basic helix-loop-helix ARNT like 1)
- DSG4 (desmoglein 4)
- LMNA (lamin A/C)
- NQO1 (NAD(P)H quinone dehydrogenase 1)
- NR2C2 (nuclear receptor subfamily 2 group C member 2)
- PCK1 (phosphoenolpyruvate carboxykinase 1)
- PDYN (prodynorphin)
- PLVAP (plasmalemma vesicle associated protein)
- SH3PXD2B (SH3 and PX domains 2B)
- TMUB1 (transmembrane and ubiquitin like domain containing 1)
- TNS2 (tensin 2)
- XDH (xanthine dehydrogenase)

Set: decreased abdominal adipose tissue amount
reduction in amount of adipose tissue associated with internal organs (Mammalian Phenotype Ontology, MP_0008853)
Link: http://www.informatics.jax.org/searches/Phat.cgi?id=MP:0008853
